Organism: Mus musculus
Source: miEAA, miRTarBase mature

microRNAs (2):
mmu-miR-1192 mmu-miR-495-3p

microRNA set: Fbxo42
